# T cell, Kidney, Corticotroph tumor

Organism: Homo sapiens
Source: CellMarker 2.0
Tissue: Kidney
Condition: Corticotroph tumor

Marker genes (6):
- CCL5 (C-C motif chemokine ligand 5): experiment (PMID 33773184)
- CD2 (CD2 molecule): experiment (PMID 33773184)
- CD3D (CD3 delta subunit of T-cell receptor complex): experiment (PMID 33773184)
- CD3E (CD3 epsilon subunit of T-cell receptor complex): experiment (PMID 33773184)
- NKG7 (natural killer cell granule protein 7): experiment (PMID 33773184)
- PTPRC (protein tyrosine phosphatase receptor type C): experiment (PMID 33773184)

Cell Ontology: CL:0000084
Papers: A human ACTH-secreting corticotroph tumoroid model: Novel Human ACTH-Secreting Tumor Cell in vitro Model. EBioMedicine 2021 (PMID 33773184)
